Organism: Mus musculus
Source: Alliance of Genome Resources curated wild-type expression
Aspect: anatomical structure
Further genes annotated only to more specific terms: 8849

Genes expressed here (46):
- Cnn3 (calponin 3, acidic): (TS23, RNA in situ) PMID:21267068
- Lrrtm1 (leucine rich repeat transmembrane neuronal 1): (TS23, RNA in situ) PMID:21267068
- Tln1 (talin 1): (TS23, RNA in situ) PMID:21267068
- Sox2 (SRY (sex determining region Y)-box 2): (TS15, RNA in situ) PMID:12514105
- Unc45a (unc-45 myosin chaperone A): (TS23, RNA in situ) PMID:21267068
- Zfp422 (zinc finger protein 422): (TS23, RNA in situ) PMID:21267068
- Nde1 (nudE neurodevelopment protein 1): (TS23, RNA in situ) PMID:21267068
- Tead2 (TEA domain family member 2): (TS23, RNA in situ) PMID:21267068
- Rhobtb3 (Rho-related BTB domain containing 3): (TS23, RNA in situ) PMID:21267068
- Neurod1 (neurogenic differentiation 1): (TS19, RNA in situ) PMID:7754368; (TS22, RNA in situ) PMID:7754368; 1 more
- Ptprm (protein tyrosine phosphatase receptor type M): (TS23, RNA in situ) PMID:21267068
- H2ac19 (H2A clustered histone 19): (TS23, RNA in situ) PMID:21267068
- Mettl8 (methyltransferase 8, methylcytidine): (TS23, RNA in situ) PMID:21267068
- Pcdhga9 (protocadherin gamma subfamily A, 9): (TS23, RNA in situ) PMID:21267068
- Nedd4 (neural precursor cell expressed, developmentally down-regulated 4): (TS23, RNA in situ) PMID:21267068
- Gng10 (guanine nucleotide binding protein (G protein), gamma 10): (TS23, RNA in situ) PMID:21267068
- Grb10 (growth factor receptor bound protein 10): (TS23, RNA in situ) PMID:21267068
- Tfb2m (transcription factor B2, mitochondrial): (TS23, RNA in situ) PMID:21267068
- Strn4 (striatin, calmodulin binding protein 4): (TS23, RNA in situ) PMID:21267068
- Atxn7 (ataxin 7): (TS23, RNA in situ) PMID:21267068
- Pif1 (PIF1 5'-to-3' DNA helicase): (TS23, RNA in situ) PMID:21267068
- Zfp36l1 (zinc finger protein 36, C3H type-like 1): (TS23, RNA in situ) PMID:21267068
- Myh10 (myosin, heavy polypeptide 10, non-muscle): (TS23, RNA in situ) PMID:21267068
- Skida1 (SKI/DACH domain containing 1): (TS23, RNA in situ) PMID:21267068
- Ppm1f (protein phosphatase 1F (PP2C domain containing)): (TS23, RNA in situ) PMID:21267068
- Rasip1 (Ras interacting protein 1): (TS23, RNA in situ) PMID:21267068
- Msn (moesin): (TS23, RNA in situ) PMID:21267068
- Sox11 (SRY (sex determining region Y)-box 11): (TS15, RNA in situ) PMID:9337129; (TS13, RNA in situ) PMID:9337129
- Maged1 (MAGE family member D1): (TS23, RNA in situ) PMID:21267068
- Crym (crystallin, mu): (TS28, RNA in situ) PMID:15226823
- Ninj1 (ninjurin 1): (TS23, RNA in situ) PMID:21267068
- Mcm5 (minichromosome maintenance complex component 5): (TS23, RNA in situ) PMID:21267068
- Dzip1 (DAZ interacting protein 1): (TS23, RNA in situ) PMID:21267068
- Tsnax (translin-associated factor X): (TS23, RNA in situ) PMID:21267068
- Phactr2 (phosphatase and actin regulator 2): (TS23, RNA in situ) PMID:21267068
- Sar1a (secretion associated Ras related GTPase 1A): (TS23, RNA in situ) PMID:21267068
- Nxn (nucleoredoxin): (TS23, RNA in situ) PMID:21267068
- Dlx5 (distal-less homeobox 5): (TS13, RNA in situ) PMID:9763476; (TS12, RNA in situ) PMID:9763476
- Slbp (stem-loop binding protein): (TS23, RNA in situ) PMID:21267068
- Igf2r (insulin-like growth factor 2 receptor): (TS23, RNA in situ) PMID:21267068
- Mcm2 (minichromosome maintenance complex component 2): (TS23, RNA in situ) PMID:21267068
- Abcb10 (ATP-binding cassette, sub-family B member 10): (TS21, RNA in situ) PMID:10835348
- Pimreg (PICALM interacting mitotic regulator): (TS23, RNA in situ) PMID:21267068
- Tyms (thymidylate synthase): (TS23, RNA in situ) PMID:21267068
- Tjp1 (tight junction protein 1): (TS13, immunohistochemistry) PMID:8201022
- Rcn1 (reticulocalbin 1): (TS23, RNA in situ) PMID:21267068

Structure: sensory organ system
Identifier: EMAPA:16192
Parent terms: is a organ system
Child terms with annotated genes: sensory organ (8529); visual system (6742); olfactory system (4037); gustatory system (2923); vestibulo-auditory system (3191)
